Organism: Gallus gallus
Source: Gene Ontology annotations
Aspect: cellular component
Evidence codes: IBA biological aspect of ancestor; IEA electronic annotation; ISS sequence or structural similarity

Genes annotated directly (5):
- A0A8V0YZ16: located in, IEA
- CRYAB (crystallin alpha B): located in, IEA
- HSPB1 (heat shock protein family B (small) member 1): located in, IEA; ISS PMID:15135047
- MYL1 (myosin, light chain 1, alkali; skeletal, fast): is active in, IBA
- SMPX (small muscle protein X): located in, IEA

Further genes annotated to more specific terms (156):
A0A8V0XZS0, TCAP, MYL9, TNNC2, LDB3, FHL3, SYNPO, SYNE2, SYNM, PPP1R12B, ACTN1, NOS1AP, TMOD1, OBSCN, P02610, TNNC1, MYH7B, MMP2, CAPZA1, A0A3Q2TXK2, IGFN1, MYH7, DMD, A0A8V0Y055, MYH11,
MTMR12, DNAJB6, MYOZ2, A0A8V0ZUU8, MTM1, PDLIM5, LRRC39, MYOM1, LOC101748756, LMOD3, TNNI1, PALLD, CAPN3, TWF2, A0A8V0YA44, RYR3, NOS1, MYL2, LRRC10, CACNA1D, NEBL, MYOM2, CASQ2, MYOD1, STUB1,
CTNNB1, ACTA1, FHL2, DNAJB4, NBR1, BBS5, MYBPHL, ARF1, CSRP1, PGM5, SYNPO2L, CALM1, PARVA, A0A1D5PWK8, SIMC1, CSRP3, MYH1B, SMN, ABRA, NEXN, SCO2, DES, MYPN, C10orf71, MYL4,
MYBPC3, ILK, PYROXD1, CAPZB, A0A8V0XSA0, TNNT2, ACTC1, KCNJ8, NEB, FBP2, LMOD2, KRT24, JPH1, SYNPO2, PDLIM4, KCNN3, RYR2, MYH1F, KCNN1, SQSTM1, TNNI2, FXR1, PARVB, RHOG2, KAT2B,
ACTA2, GGPS1, ACTN2, ANKRD1, MYL12B, TRIM32, TUFT1, BMP10, SPTBN1, ABLIM2, ATP2A1, MYH15, KLHL40, MYOZ1, PDLIM3, TNNT3, SPTAN1, P13538, CALD1, TNNI3, A0A8V0Z3T2, MYH1C, ACTN4, UNC45B, HOMER1,
DST, TXLNB, REM1, MYOM3, DCTN4, CAPZA2, P29616, MYO7L2, MYL3, BAG3, JUP, PDLIM7, COL6A1, SVIL, PECAM1, MYL6, MURC, PDLIM1, A0A8V0ZKV7, TMOD2, PPP2R5A, TRIM63, KCNN2, MYBPC2, NRAP,
ATP2B4, PPP1R12A, LMOD1, CACNA1S, FRG1BP, VCL

GO term: contractile muscle fiber
Fibers, composed of actin, myosin, and associated proteins, found in cells of smooth or striated muscle.
Identifier: GO:0043292
Synonyms: contractile fibre
Parent terms: is a intracellular membraneless organelle; is a supramolecular fiber; part of cytoplasm
Child terms with annotated genes: muscle myosin complex (3); myofibril (158); smooth muscle contractile fiber (3)
